# Sleep Wake Disorders

Organism: Homo sapiens
Source: DisGeNET, curated associations
Class: Mental or Behavioral Dysfunction

Associated genes (7):
- CHRNA4 (cholinergic receptor nicotinic alpha 4 subunit): score 0.30; CTD; 1 papers
- CHRNB2 (cholinergic receptor nicotinic beta 2 subunit): score 0.30; CTD; 1 papers
- HTR7 (5-hydroxytryptamine receptor 7): score 0.30; CTD; 1 papers
- IL1B (interleukin 1 beta): score 0.30; CTD; 1 papers
- POMC (proopiomelanocortin): score 0.30; CTD; 1 papers
- SLC6A3 (solute carrier family 6 member 3): score 0.30; CTD; 1 papers
- BHLHE41 (basic helix-loop-helix family member e41): score 0.30; CTD; 0 papers

UMLS: C4042891
